Structure: Caaa
Species: Caenorhabditis elegans
Database: WormBase anatomy annotations
Description: embryonic cell
Identifier: WBbt:0006563
Parent terms: is a embryonic cell

Genes expressed here (4):
- hcp-3 (Histone H3-like centromeric protein hcp-3): uncertain, WBPaper00005281
- hlh-2 (Helix-loop-helix protein hlh-2): WBPaper00002826
- hnd-1 (Hand transcription factor 1): WBPaper00040986 | uncertain, WBPaper00006002
- pal-1 (Homeobox protein pal-1): WBPaper00040986; WBPaper00004499

Genes expressed here: WBPaper00040986 (20):
sea-1, B0310.2, sdc-2, tbx-8, his-72, lir-2, myrf-2, egl-27, sdz-28, nhr-2, mir-57, ZK185.1, die-1, lin-13, nhr-57, lsy-27, aptf-4, hmg-11, alr-1, lin-39
